GABPB1 (GA binding protein transcription factor subunit beta 1)
Homo sapiens, RegNetwork

Targets (13):
- RYBP (RING1 and YY1 binding protein)
- ADGRB2 (adhesion G protein-coupled receptor B2)
- GABPA (GA binding protein transcription factor subunit alpha)
- OXTR (oxytocin receptor)
- TDRD7 (tudor domain containing 7)
- USO1 (USO1 vesicle transport factor)
- CIC (capicua transcriptional repressor)
- YAF2 (YY1 associated factor 2)
- ATF1 (activating transcription factor 1)
- HCFC1 (host cell factor C1)
- MAGEB18 (MAGE family member B18)
- FANCG (FA complementation group G)
- LMO3 (LIM domain only 3)
